Disease: pituitary adenoma 5
Species: Rattus norvegicus
Database: Rat Genome Database disease ontology annotations
Description: A pituitary adenoma characterized by development of different types of familial or sporadic pituitary adenomas that has material basis in heterozygous mutation in the CDH23 gene on chromosome 10q22.1.
Identifier: DOID:0112008
Synonyms: PITA5; pituitary adenoma 5, multiple types
Parent terms: is a pituitary adenoma
Evidence codes: ISO sequence orthology

Genes annotated directly (3):
- Aip (AHR interacting HSP90 co-chaperone): ISO from ClinVar PMID:25741868
- Cdh23 (cadherin-related 23): ISO from OMIM; ISO from ClinVar PMID:11090341
- Men1 (menin 1): ISO from ClinVar PMID:25741868
